GP1BB (Homo sapiens): relations recorded in curated interaction databases

GP1BB interacts with A4GNT (BioGRID) [PMID 26186194]; AMIGO1 (BioGRID) [PMID 33961781]; ARMT1 (BioGRID) [PMID 33961781]; CCDC47 (BioGRID) [PMID 35271311]; CD3E (IntAct/BioGRID) [PMID 26186194, 28514442]; CHRNA4 (BioGRID) [PMID 33961781]; CHRNB2 (BioGRID) [PMID 33961781]; CHRNB4 (BioGRID) [PMID 33961781]; CLEC12B (BioGRID) [PMID 33961781]; CLEC2D (IntAct/BioGRID) [PMID 28514442, 33961781]; CLRN2 (BioGRID) [PMID 33961781]; ENTREP3 (IntAct/BioGRID) [PMID 28514442]; FSHR (IntAct/BioGRID) [PMID 28514442]; GABRE (IntAct/BioGRID) [PMID 26186194, 28514442, 33961781]; GP1BA (BIND/IntAct/BioGRID/HPRD) [PMID 2557900, 7782333, 9325245, 12693941, 18674540, 18789323]; GP5 (HPRD) [PMID 7782333]; GP9 (IntAct/HPRD) [PMID 1730602, 2557900, 7782333, 12036872, 18674540, 18789323]; GPM6A (IntAct/BioGRID) [PMID 26186194, 28514442]; GPR21 (IntAct/BioGRID) [PMID 28514442]; HAUS7 (IntAct/BioGRID) [PMID 26186194, 28514442, 33961781]; HTR3A (IntAct/BioGRID) [PMID 28514442, 33961781]; HTR3C (IntAct/BioGRID) [PMID 26186194, 28514442, 33961781]; IPPK (IntAct/BioGRID) [PMID 28514442, 33961781]; LDLRAD1 (BioGRID) [PMID 33961781]; LMBR1L (BioGRID) [PMID 31073040].
GP1BB interacts with LPAR1 (BioGRID) [PMID 26186194]; LRRC55 (BioGRID) [PMID 33961781]; LRRC8B (IntAct/BioGRID) [PMID 28514442]; LYN (BioGRID) [PMID 20946164]; MICAL1 (BioGRID) [PMID 33961781]; NCF1 (BioGRID) [PMID 20946164]; NKAIN1 (BioGRID) [PMID 33961781]; PLD3 (BioGRID) [PMID 35007762]; PLS1 (BioGRID) [PMID 33961781]; PRKACA (HPRD) [PMID 2504723]; PTGIR (IntAct/BioGRID) [PMID 28514442]; PTK2B (BioGRID) [PMID 20946164]; RHOA (BioGRID) [PMID 33961781]; SAAL1 (BioGRID) [PMID 33961781]; SCN4A (BioGRID) [PMID 33961781]; SIDT2 (BioGRID) [PMID 33961781]; SLC22A2 (BioGRID) [PMID 33961781]; SLC39A12 (IntAct/BioGRID) [PMID 28514442, 33961781]; SLC39A4 (BioGRID) [PMID 26186194]; SLC39A5 (IntAct/BioGRID) [PMID 28514442, 33961781]; SLC39A8 (IntAct/BioGRID) [PMID 28514442]; SMIM5 (BioGRID) [PMID 33961781]; TGFB1I1 (BioGRID) [PMID 20946164]; TMEM169 (BioGRID) [PMID 33961781]; TMEM30B (IntAct/BioGRID) [PMID 28514442].
GP1BB interacts with TMEM74 (BioGRID) [PMID 33961781]; TMEM9 (BioGRID) [PMID 33961781]; TRAF4 (BioGRID) [PMID 20946164]; TRDN (IntAct/BioGRID) [PMID 28514442, 33961781]; TSPAN15 (BioGRID) [PMID 33961781]; TSPAN17 (IntAct/BioGRID) [PMID 26186194, 28514442, 33961781]; TSPAN5 (IntAct/BioGRID) [PMID 26186194, 28514442, 33961781]; UPK1A (IntAct/BioGRID) [PMID 28514442]; VCAM1 (IntAct) [PMID 22623428]; VNN2 (IntAct/BioGRID) [PMID 28514442, 33961781]; VWF (HPRD) [PMID 2557900]; YWHAZ (BioGRID/HPRD) [PMID 8034572, 9454760, 10627461]; ZACN (IntAct/BioGRID) [PMID 26186194, 28514442, 33961781]; ZDHHC12 (BioGRID) [PMID 33961781].
GP1BB is in a complex with FLNA (IntAct) [PMID 14681455, 16293600]; GP1BA (IntAct) [PMID 14681455, 16293600, 23336709, 25297919]; GP5 (IntAct) [PMID 14681455, 16293600, 23336709, 25297919]; GP9 (IntAct) [PMID 14681455, 16293600, 23336709, 25297919].